# DNA polymerase activity

Organism: Danio rerio
Source: Gene Ontology annotations
Aspect: molecular function
Evidence codes: IEA electronic annotation; ISS sequence or structural similarity

Catalysis of the reaction: a 2'-deoxyribonucleoside 5'-triphosphate + DNA(n) = diphosphate + DNA(n+1).

Genes annotated directly (3):
- dntt (deoxynucleotidyltransferase, terminal): enables, IEA
- polb (polymerase (DNA directed), beta): enables, IEA; ISS
- primpol (primase and polymerase (DNA-directed)): enables, ISS; IEA

Further genes annotated to more specific terms (20):
ahcy, cuzd1.1, dapk2b, hspa12b, im:7147916, mtmr7a, pola1, pold3, pold4, pole, polg, polh, polk, polq, rev1, rev3l, si:dkey-150i13.2, tep1, terf2, zgc:174696

Identifier: GO:0034061
Parent terms: is a nucleotidyltransferase activity; is a catalytic activity, acting on DNA
Child terms with annotated genes: DNA-directed DNA polymerase activity (21); RNA-directed DNA polymerase activity (11)
